Organism: Dictyostelium discoideum
Source: Gene Ontology annotations
Aspect: biological process
Evidence codes: IMP mutant phenotype

Genes annotated directly (1):
- drnB (dicer-like protein): involved in, IMP PMID:38375870

Further genes annotated to more specific terms (5):
drnA-1 DDB_G0267794 drnA-2 DDB_G0269426 DDB_G0277375

GO term: miRNA processing
A process leading to the generation of a functional miRNA. Includes the cleavage of stem-loop RNA precursors into microRNAs (miRNAs). miRNAs are a class of small RNAs that primarily silence genes by blocking the translation of mRNA transcripts into protein, or by increasing the degradation of non-protein-coding RNA transcripts.
Identifier: GO:0035196
Synonyms: gene silencing by miRNA, production of miRNAs; microRNA biogenesis; microRNA processing; microRNA-mediated gene silencing, production of microRNAs; miRNA maturation; miRNA-mediated gene silencing, production of miRNAs
Parent terms: is a regulatory ncRNA processing
Child terms with annotated genes: primary miRNA processing (6); pre-miRNA processing (1)
